Gene list: GOCC_PHAGOCYTIC_VESICLE_MEMBRANE
Species: Mus musculus
Database: MSigDB 2026.2.Mm, GO cellular component
Description: phagocytic vesicle membrane
Exact source: GO:0030670

Members (78):
H2-M10.2 Rab38 Rab8a Rab9b B2m Pikfyve Rab39 Rab20 Rab9 Rab31 Rilp H2-Q10 Mpeg1 Tcirg1 Tlr6 Inpp5b Anxa3 H2-M10.4 Tapbp H2-M10.3 Rab11a Pip4p2 H2-Q7 Coro1a Lamp2
Dnm2 Clec4e Rapgef1 H2-M11 Hvcn1 H2-M10.1 2410137M14Rik H2-T22 Rab7b Rab10 Lamp1 Tlr1 H2-K1 Syt7 Rab8b Rab23 H2-Q2 Rab7 H2-M5 H2-T23 Rab32 Rab22a Tap1 Slc15a2 Mtmr4
H2-D1 Tlr2 H2-M1 Rab11b Sec61a1 Slc11a1 H2-M10.6 Irgm1 Pfpl H2-M2 Rab43 Pip4p1 H2-M10.5 H2-Q4 H2-M3 Slc48a1 Rab34 H2-T3 Slc9a9 H2-Q6 H2-M9 Mcoln1 Dmbt1 Ocrl Rab5a
H2-Q1 H2-T24 Appl2
